Organism: Mus musculus
Source: Gene Ontology annotations
Aspect: biological process
Evidence codes: IMP mutant phenotype; ISO sequence orthology; ISS sequence or structural similarity

Genes annotated directly (5):
- Ank3 (ankyrin 3, epithelial): acts upstream of or within, IMP (has input Trim46) PMID:26671463 | involved in, ISS; ISO
- Copa (coatomer protein complex subunit alpha): acts upstream of or within, IMP (has input Smn1) PMID:21300694
- Cope (coatomer protein complex, subunit epsilon): acts upstream of or within, IMP (occurs in growth cone; has input Smn1) PMID:21300694
- Prickle2 (prickle planar cell polarity protein 2): involved in, IMP PMID:32641624
- Trim46 (tripartite motif-containing 46): acts upstream of or within, IMP (has input Map2) PMID:26671463; IMP (has input Mapt) PMID:26671463

Further genes annotated to more specific terms (7):
- Cntn2 (contactin 2)
- Cntnap1 (contactin associated protein-like 1)
- Cntnap2 (contactin associated protein-like 2)
- Epb41l3 (erythrocyte membrane protein band 4.1 like 3)
- Mal (myelin and lymphocyte protein, T cell differentiation protein)
- Nfasc (neurofascin)
- Ugt8a (UDP galactosyltransferase 8A)

GO term: protein localization to axon
A process in which a protein is transported to or maintained in a location within an axon.
Identifier: GO:0099612
Parent terms: is a intracellular protein localization
Child terms with annotated genes: protein localization to paranode region of axon (5); protein localization to juxtaparanode region of axon (5)
